CTP synthase activity
Arabidopsis thaliana, Gene Ontology annotations

Catalysis of the reaction: ATP + UTP + glutamine + H20= ADP + phosphate + CTP + glutamate.

Identifier: GO:0003883
Parent terms: is a ligase activity, forming carbon-nitrogen bonds
Aspect: molecular function
Evidence codes: IBA biological aspect of ancestor; IDA direct assay; IEA electronic annotation

Genes annotated directly (5):
- AT4G02120 (CTP synthase family protein): enables, IDA PMID:30030857; IEA; IBA
- AT1G30820 (CTP synthase family protein): enables, IEA; IBA
- AT2G34890 (CTP synthase family protein): enables, IEA; IBA
- AT4G20320 (CTP synthase family protein): enables, IEA
- emb2742 (CTP synthase family protein): enables, IEA; IBA
